Organism: Homo sapiens
Source: CellMarker 2.0
Tissue: Blood
Condition: normal

Marker genes (1):
- S100A9 (S100 calcium binding protein A9): experiment (PMID 35064122)

Cell type: Myeloid derived suppressor cell (MDSC), Blood
Cell Ontology: CL:0000889
Papers: Single-cell multi-omics reveals dyssynchrony of the innate and adaptive immune system in progressive COVID-19. Nature communications 2022 (PMID 35064122)
